Relations of Homo sapiens VPS37A in MSigDB transcription factor motif sets, through Pathway Commons

VPS37A has its expression controlled by CREB1; HNF1A; LEF1; MAF; NF1; NKX2-1; PBX1; POU2F1; SOX5; SP1; ZEB1.